Phenotype: dendritic branch
Species: Drosophila melanogaster
Database: FlyBase phenotype annotations (phenotypic class, or the anatomical structure affected)

Genes whose perturbation gives this phenotype (17):
- futsch (futsch): futsch<K68> (larval stage) PMID:29122984
- sn (singed): sn<3> (decreased number, larval stage) PMID:35476974
- alphaTub84B (alpha-Tubulin at 84B): αTub84B<K40R.J> (larval stage, progressive) PMID:29122984; αTub84B<K40A> (larval stage, progressive) PMID:29122984
- chic (chickadee): chic<221> (larval stage) PMID:35502752
- Nup188 (Nucleoporin 188kDa): Nup188<10B> (larval stage) PMID:32275884
- fne (found in neurons): fne<KOZ40> (prepupal stage) PMID:33370772; fne<KOZ40> (cell autonomous, larval stage) PMID:33370772
- Khc (Kinesin heavy chain): Khc<KO.mutA> (third instar larval stage) PMID:27512046
- RluA-1 (RluA pseudouridine synthase 1): RluA-1<del-HDR> (increased number, larval stage) PMID:33028630
- mts (microtubule star): mts<k12502> (decreased number, somatic clone) PMID:36452406
- ena (enabled): ena<210> (decreased number, larval stage, somatic clone) PMID:35476974
- Fmr1 (Fragile X messenger ribonucleoprotein 1): Fmr1<Δ50M> (increased number, larval stage) PMID:35502752
- Iswi (Imitation SWI): Iswi<2> (decreased number, third instar larval stage) PMID:33980485
- Sod1 (Superoxide dismutase 1): Sod1<G85R> (larval stage) PMID:36868541
- Nab2 (Nuclear polyadenosine RNA-binding 2): Nab2<ex3> (larval stage) PMID:38985523
- FoxP (Forkhead box P): FoxP<del> (third instar larval stage) PMID:30753188
- Arpc1 (Actin-related protein 2/3 complex, subunit 1): Arpc1<Q25sd> (decreased number, larval stage, somatic clone) PMID:35476974
- tsr (twinstar): tsr<N121> (decreased number, larval stage, somatic clone) PMID:35476974
